CLEC2A (Homo sapiens): relations recorded in curated interaction databases

CLEC2A interacts with CLEC2D (IntAct/BioGRID) [PMID 32296183]; GPR37L1 (IntAct/BioGRID) [PMID 32296183]; GPX8 (IntAct/BioGRID) [PMID 32296183]; HIBADH (IntAct/BioGRID) [PMID 32296183]; KLRF2 (IntAct/DIP) [PMID 20194751]; TEX29 (IntAct/BioGRID) [PMID 32296183].